# Nager acrofacial dysostosis

Organism: Rattus norvegicus
Source: Rat Genome Database disease ontology annotations
Evidence codes: ISO sequence orthology

An acrofacial dysostosis characterized by underdeveloped cheek bones, very small lower jaw, cleft palate, defects in the middle ear, absent eyelashes, and a notch in the lower eyelids called a coloboma, in children.

Genes annotated directly (1):
- Sf3b4 (splicing factor 3B subunit 4): ISO from CTD; ISO from OMIM; ISO from ClinVar PMID:16199547; 2 more

Identifier: DOID:5768
Synonyms: acrofacial dysostosis 1, Nager type; Acrofacial Dysostosis, Nager Type; AFD; AFD1; AFD, Nager type; Mandibulofacial dysostosis, Treacher Collins type, with limb anomalies
Parent terms: is a acrofacial dysostosis; is a Mandibulofacial Dysostosis
